rtkn
Homo sapiens, Harmonizome dataset GeneRIF Biological Term Annotations

rhotekin. This gene encodes a scaffold protein that interacts with GTP-bound Rho proteins. Binding of this protein inhibits the GTPase activity of Rho proteins. This protein may interfere with the conversion of active, GTP-bound Rho to the inactive GDP-bound form by RhoGAP. Rho proteins regulate many important cellular processes, including cytokinesis, transcription, smooth muscle contraction, cell growth and transformation. Dysregulation of the Rho signal transduction pathway has been implicated in many forms of cancer. Alternative splicing results in multiple transcript variants encoding different isoforms. [provided by RefSeq, Jul 2008] (NCBI Entrez Gene Database, 6242)

Set type: biological term
Association: gene-biological term associations from literature-supported statements describing functions of genes
Measurement: association by literature curation

Genes (2):
MIR145, RTKN
